Gene set: snx33
Species: Homo sapiens
Database: Harmonizome dataset GeneRIF Biological Term Annotations
Description: sorting nexin 33.  (NCBI Entrez Gene Database, 257364)
Set type: biological term
Association: gene-biological term associations from literature-supported statements describing functions of genes
Measurement: association by literature curation

Genes (8):
- WAS (WASP actin nucleation promoting factor)
- SNX33 (sorting nexin 33)
- PRNP (prion protein (Kanno blood group))
- SNX18 (sorting nexin 18)
- ADAM15 (ADAM metallopeptidase domain 15)
- NPHP1 (nephrocystin 1)
- APP (amyloid beta precursor protein)
- SNX9 (sorting nexin 9)
